Organism: Homo sapiens
Source: Enrichr library Rummagene kinases
Set type: gene sets mined from supplementary tables of open-access papers
Resource: https://rummagene.com/

Genes (25):
ATE1 BICD1 BTBD7 BTG1 CAMSAP1 CLDN10 DCAF13 DCAF7 DLG1 EP400 FNBP4 FNIP1 KIDINS220 LPP MLLT10 NEK3 NSD2 NUDT3 SFSWAP SRGAP1 SUPT16H TRIO U2AF1 UHMK1 USP12

Gene set: PMC3369932-pgen.1002751.s026.pdf-18-DYRK2 DYRK2
Study: PMC3369932
